ETAA1 (Homo sapiens): relations recorded in MSigDB transcription factor motif sets

ETAA1 has its expression controlled by PCBP1; SP1.